Organism: Sus scrofa
Source: Gene Ontology annotations
Aspect: biological process
Evidence codes: IEA electronic annotation

Genes annotated directly (3):
- FGD4 (FYVE, RhoGEF and PH domain containing 4): involved in, IEA
- MAVS (mitochondrial antiviral signaling protein): involved in, IEA
- PJVK (pejvakin): involved in, IEA

GO term: regulation of peroxisome organization
Any process that modulates the frequency, rate or extent of peroxisome organization.
Identifier: GO:1900063
Synonyms: regulation of peroxisome organisation
Parent terms: is a regulation of organelle organization
Regulates: regulates peroxisome organization
